Organism: Mus musculus
Source: TFLink, small-scale evidence

Targets (1):
- Arx (aristaless related homeobox): inferred by curator [TRRUST]; PMID 29087512, 15682394

Transcription factor: Dlx1 (distal-less homeobox 1)
